Gene set: GINS2
Species: Homo sapiens
Database: Harmonizome dataset Pathway Commons Protein-Protein Interactions
Description: GINS complex subunit 2 (Psf2 homolog). The yeast heterotetrameric GINS complex is made up of Sld5 (GINS4; MIM 610611), Psf1 (GINS1; MIM 610608), Psf2, and Psf3 (GINS3; MIM 610610). The formation of this complex is essential for the initiation of DNA replication in yeast and Xenopus egg extracts (Ueno et al., 2005 [PubMed 16287864]). See GINS1 for additional information about the GINS complex.[supplied by OMIM, Mar 2008] (NCBI Entrez Gene Database, 51659)
Link: http://www.ncbi.nlm.nih.gov/gene/51659
Set type: interacting protein
Association: protein-protein associations from low-throughput or high-throughput protein-protein interaction data
Measurement: association by data aggregation

Genes (27):
RAD50, MYC, RPS6KA1, EEF2, AHSA1, CHEK2, EIF4H, FANCF, HNF4A, MVD, GINS4, TP53BP1, CTSA, UBC, E2F1, CNDP2, GINS3, BRCA1, CASP7, PEPD, MCMBP, MAX, CAPN1, ATR, GSR,
GINS1, FERMT2
